16934749-Table3
Homo sapiens, Harmonizome dataset GeneSigDB Published Gene Signatures

Study: PMID:16934749
Link: http://genesigdb.org/genesigdb/signaturedetail.jsp?signatureId=16934749-Table3
Set type: PubMedID
Association: gene-PubMedID associations by PubMedID of publication reporting gene signature
Measurement: association by data aggregation

Genes (54):
- MIR127 (microRNA 127)
- MIR136 (microRNA 136)
- MIR429 (microRNA 429)
- MIR27A (microRNA 27a)
- MIR15B (microRNA 15b)
- MIR363 (microRNA 363)
- MIR19B1 (microRNA 19b-1)
- MIR181C (microRNA 181c)
- MIRLET7B (microRNA let-7b)
- MIR19B2 (microRNA 19b-2)
- MIR16-2 (microRNA 16-2)
- MIR200B (microRNA 200b)
- MIR373 (microRNA 373)
- MIR302A (microRNA 302a)
- MIR425 (microRNA 425)
- MIR34C (microRNA 34c)
- MIR92A1 (microRNA 92a-1)
- MIR371A (microRNA 371a)
- MIR302D (microRNA 302d)
- MIR125A (microRNA 125a)
- MIR20A (microRNA 20a)
- MIRLET7A1 (microRNA let-7a-1)
- MIR34B (microRNA 34b)
- MIR181D (microRNA 181d)
- MIR92A2 (microRNA 92a-2)
- MIR143 (microRNA 143)
- MIR29C (microRNA 29c)
- MIR98 (microRNA 98)
- MIR16-1 (microRNA 16-1)
- MIRLET7E (microRNA let-7e)
- MIR19A (microRNA 19a)
- MIR145 (microRNA 145)
- MIR302B (microRNA 302b)
- MIRLET7F1 (microRNA let-7f-1)
- MIR17 (microRNA 17)
- MIRLET7A3 (microRNA let-7a-3)
- MIR23A (microRNA 23a)
- MIR372 (microRNA 372)
- MIR181A1 (microRNA 181a-1)
- MIR29B2 (microRNA 29b-2)
- MIR24-2 (microRNA 24-2)
- MIR29A (microRNA 29a)
- MIR106A (microRNA 106a)
- MIR99B (microRNA 99b)
- MIR181B1 (microRNA 181b-1)
- MIR15A (microRNA 15a)
- MIR18A (microRNA 18a)
- MIR191 (microRNA 191)
- MIR302C (microRNA 302c)
- MIR200A (microRNA 200a)
- MIRLET7F2 (microRNA let-7f-2)
- MIR181B2 (microRNA 181b-2)
- MIR367 (microRNA 367)
- MIR29B1 (microRNA 29b-1)
